Organism: Mus musculus
Source: Gene Ontology annotations
Aspect: cellular component
Evidence codes: IC inferred by curator; IDA direct assay; IEA electronic annotation; ISO sequence orthology

Genes annotated directly (6):
- Gria1: part of, IDA PMID:15207857
- Grik1: part of, IC PMID:12223554; ISO
- Grik2: part of, IC PMID:12223554; ISO; IEA
- Shisa9 (shisa family member 9): part of, IDA PMID:20185686
- Grik5: part of, ISO
- Grid2: part of, IDA PMID:15207857

Further genes annotated to more specific terms (39):
- Abhd12 (abhydrolase domain containing 12)
- Abhd6 (abhydrolase domain containing 6)
- Cacng2 (calcium channel, voltage-dependent, gamma subunit 2)
- Cacng3 (calcium channel, voltage-dependent, gamma subunit 3)
- Cacng4 (calcium channel, voltage-dependent, gamma subunit 4)
- Cacng5 (calcium channel, voltage-dependent, gamma subunit 5)
- Cacng7 (calcium channel, voltage-dependent, gamma subunit 7)
- Cacng8 (calcium channel, voltage-dependent, gamma subunit 8)
- Cnih2 (cornichon family AMPA receptor auxiliary protein 2)
- Cnih3 (cornichon family AMPA receptor auxiliary protein 3)
- Cpt1c (carnitine palmitoyltransferase 1c)
- Dlg3 (discs large MAGUK scaffold protein 3)
- Dlg4 (discs large MAGUK scaffold protein 4)
- Eps8 (EGFR pathway substrate 8)
- Gria2
- Gria3
- Gria4
- Grid1
- Grik3
- Grik4
- Grin1
- Grin2a
- Grin2b
- Grin2c
- Grin2d
- Grin3a
- Grin3b
- Lrrtm4 (leucine rich repeat transmembrane neuronal 4)
- Nrn1 (neuritin 1)
- Olfm1 (olfactomedin 1)
- Olfm2 (olfactomedin 2)
- Olfm3 (olfactomedin 3)
- Porcn (porcupine O-acyltransferase)
- Ptk2b (PTK2 protein tyrosine kinase 2 beta)
- Sacm1l (SAC1 suppressor of actin mutations 1-like (yeast))
- Shisa6 (shisa family member 6)
- Shisa8 (shisa family member 8)
- Vwc2 (von Willebrand factor C domain containing 2)
- Vwc2l (von Willebrand factor C domain-containing protein 2-like)

GO term: ionotropic glutamate receptor complex
A multimeric assembly of four or five subunits which form a structure with an extracellular N-terminus and a large loop that together form the ligand binding domain. The C-terminus is intracellular. The ionotropic glutamate receptor complex itself acts as a ligand-gated ion channel; on binding glutamate, charged ions pass through a channel in the center of the receptor complex.
Identifier: GO:0008328
Parent terms: is a monoatomic ion channel complex; is a neurotransmitter receptor complex
Child terms with annotated genes: NMDA selective glutamate receptor complex (9); AMPA glutamate receptor complex (31); kainate selective glutamate receptor complex (6)
